very-long-chain (3R)-3-hydroxyacyl-CoA dehydratase activity
Rattus norvegicus, Gene Ontology annotations

Catalysis of the reaction: a very-long-chain (3R)-3-hydroxyacyl-CoA = H2O + a very-long-chain (2E)-enoyl-CoA. This reaction is the third (dehydration) step of the four-step fatty acid elongation cycle in the endoplasmic reticulum that extends fatty acids of C-16 or longer with an additional 2-C unit.

Identifier: GO:0102158
Synonyms: very-long-chain 3-hydroxyacyl-CoA dehydratase activity
Parent terms: is a (2E)-enoyl-CoA hydratase activity
Aspect: molecular function
Evidence codes: IEA electronic annotation; ISO sequence orthology

Genes annotated directly (1):
- Hsd17b4 (hydroxysteroid (17-beta) dehydrogenase 4): enables, IEA

Genes annotated directly: enables, IEA; ISO (4):
- Hacd4 (3-hydroxyacyl-CoA dehydratase 4)
- Hacd3 (3-hydroxyacyl-CoA dehydratase 3)
- Hacd2 (3-hydroxyacyl-CoA dehydratase 2)
- Hacd1 (3-hydroxyacyl-CoA dehydratase 1)
